MOAP1 (Homo sapiens): relations recorded in MSigDB transcription factor motif sets

MOAP1 has its expression controlled by CEBPG; CRX; CUX1; DDIT3; ETS2; KAT2B; LEF1; NF1; NR3C1; POU2F1; RUNX1; TAL1; TCF3; TCF4; TFAP4; ZBTB18.